Disease: anaplastic large cell lymphoma
Species: Drosophila melanogaster
Database: Alliance of Genome Resources disease annotations
Description: A non-Hodgkin lymphoma involving aberrant T-cells.
Identifier: DOID:0050744
Synonyms: anaplastic large-cell lymphomas; CD30+ Anaplastic Large Cell Lymphoma; CD30 Positive Anaplastic Large Cell Lymphoma; Ki 1 Lymphoma; Ki-1 Lymphomas; Lymphoma, Large-Cell, Ki-1
Parent terms: is a T-cell non-Hodgkin lymphoma
Evidence codes: IEA electronic annotation

Associated genes (1):
- Jra (Jun-related antigen): marker via orthology, IEA based on JUNB (Hsa)
